Cell line expression cluster 5: Rhabdoid - Unknown function
Homo sapiens, Human Protein Atlas

Genes (423):
PTCH1, DAZL, TMEM200C, OGN, DSG1, TMC1, ERBB4, TEAD2, KRTAP9-1, ADGRL3, SMIM43, SHISAL2B, CBX8, ZNF513, ADAM2, ENSG00000273554, MAML1, CCDC160, TFAP2D, DZIP1, TBX2, SYT5, PTPRQ, KCNG3, FOXB2,
FZD8, SCN7A, ALDH7A1, ADGRL1, RFPL4B, COLGALT2, HSFY2, RBPMS2, OLFM3, TRDN, MSRB3, TMEM144, ZBTB9, GJA3, ARL4D, FIBIN, ENAH, PODNL1, KLF14, SMIM48, MAP3K7, TBC1D32, NAB1, EGFL6, ADGRL2,
NPIPA2, DPYS, GUCY2F, CASTOR1, POC1B-GALNT4, FAM171B, PAGE4, LRRC3, ADAMTS20, GAS2L1, JAM2, NPFF, NAB2, FGFBP2, GUCA1B, ISYNA1, LUM, MYH8, DCLK1, TP53I3, SAXO6, TMEM100, ANHX, CD177, CCDC8,
SOSTDC1, CRH, BMPR1A, SERPINH1, NME4, PYGM, COL5A2, ACTN3, SANBR, BCORL1, ANXA1, EMP1, VAX2, DSC1, EPYC, NAV3, PLXDC1, SPATA2L, MDGA2, TBC1D23, MGARP, CETN1, DSPP, MYF6, KLHDC8A,
CAPZA3, SMARCA1, TRPC1, DLG4, NFIB, SLN, RSU1, TRAJ38, FAM43B, OTOA, NLGN3, ENSG00000285655, MYOC, NFATC4, NOX3, CHRNB3, EPHA5, CABP1, BPIFB3, PRX, IDO2, SEMA3D, FAM9C, GSG1, SUCNR1,
PRKN, KRT222, DKKL1, NKX2-5, ZMYND8, LMO4, SMCO3, TMEM278, OSTN, RSPO2, NR2F1, TTL, PLD1, IGHV3OR16-12, FCN3, RGS8, SPARCL1, HEY1, UTF1, PALM3, DENND5A, ARMC9, NT5C3B, GFY, HAPLN2,
ELMOD1, SLITRK5, PRND, ZIC4, CHL1, SCN9A, NEBL, ATG4C, CAND2, PRY, OXGR1, PENK, ARL4A, SLIT2, TEX38, SMO, RAI2, RGPD5, PRAME, ZIC1, MAP3K12, CA11, YPEL2, FOXL2NB, HSD17B14,
TMEM178A, MTNR1B, CHRNA9, GRIA1, CPB1, DNM3, PEG3, SEMA3A, KIFAP3, SFRP4, ZFP64, CPT1C, CBARP, ZNF436, OR1F1, COX20, CNTNAP4, GJA1, PAX6, CXCL9, ANO3, OR3A2, EPHA7, CEP112, HGF,
CFAP52, EYA4, RSPH9, IGFN1, SLC17A7, TAL2, OTOL1, APLNR, ZIM2, PPWD1, MYOT, MEST, DDX43, UBE2U, HDAC9, ZPLD1, FGF20, FNDC1, WLS, ENSG00000267261, TGM3, KRTAP4-4, GRIA2, PPP1R1C, CDC14A,
KCNB1, CELA3B, TRAV30, CTNNA3, KRT28, LRP3, C11orf87, PDZRN4, USP9X, VGLL2, RGPD6, RAB23, CHD9NB, SHC1, SLC45A1, CYP26B1, COL21A1, SLC6A16, KIAA0825, MPDZ, ABRA, MCHR1, C1orf54, HECTD2, HHIP,
ENSG00000267561, SIDT2, C1D, LONRF2, CCDC102B, THBS3, MRC1, PKDCC, ARB2A, TAFA3, PAPSS1, KERA, CAPS2, GCG, ZNF735, GALNS, MINAR1, ARMCX2, KRT10, OR56A1, ALDH8A1, HABP4, SPMIP2, CACNG8, ERC2,
WDR19, CAPN11, OTX1, HMGA2, KDR, ARHGAP28, NFAT5, PLTP, TLE2, AGBL2, RND2, CPSF4L, MTUS2, MTMR11, CIMAP1D, ENSG00000286022, GBX2, HSF2, SP9, SKIDA1, CIMIP6, SLF1, NOMO1, AKR1E2, KRT27,
CCDC89, TMEM88, NTS, FBXO44, PDGFRL, GATM, CERS1, CDH10, RPE65, SUCO, RILPL1, ROBO1, PAPPA, FZD7, MGP, SERPINB6, SYCE1, SPP2, SPAAR, ATF7-NPFF, MMP10, TMPRSS15, TRAJ39, STK31, ZDHHC2,
BCO2, MARCHF10, PDGFC, PCTP, METTL21C, PRSS12, RGS2, GPC4, CC2D2B, NR5A2, CALHM4, MICU3, KCNJ2, MYH15, KREMEN2, SKAP1, FGFR1, WDR75, PTPRD, CHST10, TRAV8-6, FKBP1B, HSPA1L, EML4, MYOM3,
HTN3, TRIM55, KRT24, IRF2BPL, GASK1B, SCN2A, HTR6, CUBN, ROBO2, ME3, IGSF10, TSPYL2, ANKRD34A, RAPGEF2, BEND2, DBP, RAP1B, ID3, SMPX, SERTAD2, SLC25A35, ALDH1A1, HTR4, OLFML2B, ENSG00000285772,
RGPD8, PPP1R12B, TRBV20OR9-2, RNF2, FGF10, SGCG, KAZALD1, MYH2, KRT25, ZSWIM2, RERGL, LOC730098, CDIN1, SIX5, MAP3K15, NTN1, PLCD4, CHST7, MATN1, PLAGL1, NEK10, ACCS, PIK3C2G, SEMA4F, DKK2,
ENSG00000281613, ACTRT3, REEP2, SDR42E2, FGF11, IGFL3, PCDH15, HOATZ, CHD5, OTOGL, HTR2B, LRRC72, TMEM41B, EFNB3, KRR1, FGFBP3, COLEC12, SAGE1, TRAV29DV5, FAM169A, SAMD1, PCDHGB7, HCRTR2
